Organism: Homo sapiens
Source: Enrichr library GTEx Tissues V8 2023
Set type: genes expressed above or below average in a tissue or tissue sample
Resource: https://gtexportal.org/home/

Up-regulated or higher (54):
- ACTA2 (actin alpha 2, smooth muscle)
- ANTXR1 (ANTXR cell adhesion molecule 1)
- ART4 (ADP-ribosyltransferase 4 (inactive) (Dombrock blood group))
- ASPN (asporin)
- ATP10A (ATPase phospholipid transporting 10A (putative))
- CACNA1C (calcium voltage-gated channel subunit alpha1 C)
- CCDC3 (coiled-coil domain containing 3)
- CNNM2 (cyclin and CBS domain divalent metal cation transport mediator 2)
- COL21A1 (collagen type XXI alpha 1 chain)
- COL4A1 (collagen type IV alpha 1 chain)
- COL4A2 (collagen type IV alpha 2 chain)
- COL4A4 (collagen type IV alpha 4 chain)
- CPXM2 (carboxypeptidase X, M14 family member 2)
- CRIP1 (cysteine rich protein 1)
- ECM2 (extracellular matrix protein 2)
- FBLIM1 (filamin binding LIM protein 1)
- FMOD (fibromodulin)
- FRK (fyn related Src family tyrosine kinase)
- GJA5 (gap junction protein alpha 5)
- HEYL (hes related family bHLH transcription factor with YRPW motif like)
- HTR1B (5-hydroxytryptamine receptor 1B)
- IGFBP7 (insulin like growth factor binding protein 7)
- ITGA1 (integrin subunit alpha 1)
- KCNA5 (potassium voltage-gated channel subfamily A member 5)
- LCN10 (lipocalin 10)
- LCN6 (lipocalin 6)
- LGR6 (leucine rich repeat containing G protein-coupled receptor 6)
- LRRC17 (leucine rich repeat containing 17)
- LTBP1 (latent transforming growth factor beta binding protein 1)
- MAP3K7CL (MAP3K7 C-terminal like)
- MCAM (melanoma cell adhesion molecule)
- MEGF6 (multiple EGF like domains 6)
- MFGE8 (milk fat globule EGF and factor V/VIII domain containing)
- MSC (musculin)
- MTHFD1L (methylenetetrahydrofolate dehydrogenase (NADP+ dependent) 1 like)
- NTRK3 (neurotrophic receptor tyrosine kinase 3)
- OGN (osteoglycin)
- OMD (osteomodulin)
- PPP1R14A (protein phosphatase 1 regulatory inhibitor subunit 14A)
- PTGIS (prostaglandin I2 synthase)
- RASSF3 (Ras association domain family member 3)
- ROR1 (ROR family WNT receptor 1)
- SMIM10 (small integral membrane protein 10)
- ST6GAL2 (ST6 beta-galactoside alpha-2,6-sialyltransferase 2)
- ST6GALNAC5 (ST6 N-acetylgalactosaminide alpha-2,6-sialyltransferase 5)
- STK38L (serine/threonine kinase 38 like)
- TAGLN (transgelin)
- TBX18 (T-box transcription factor 18)
- TGM2 (transglutaminase 2)
- TINAGL1 (tubulointerstitial nephritis antigen like 1)
- TRABD2B (TraB domain containing 2B)
- TRAF5 (TNF receptor associated factor 5)
- VCAN (versican)
- WFDC1 (WAP four-disulfide core domain 1)

Gene list: Artery - Coronary Female 20-29
